# monoclonal

Organism: Homo sapiens
Source: Harmonizome dataset GeneRIF Biological Term Annotations
Set type: biological term
Association: gene-biological term associations from literature-supported statements describing functions of genes
Measurement: association by literature curation

Genes (230):
ABCG2, ACE, ACTN4, ALPL, AMHR2, ANGPT2, APOH, APP, ARPC3, ARSA, ART4, ASPH, ATP2A3, B2M, BRAF, BSG, BST2, C3, C4A, C4B, CA9, CALB2, CALR, CCL17, CCL2,
CCL3, CCN1, CCN2, CCND1, CCR4, CCR5, CCR9, CD209, CD22, CD244, CD248, CD274, CD28, CD3E, CD40, CD44, CD6, CD8A, CDCP1, CDH2, CDKN1B, CDKN2A, CEL, CFTR, CGB3,
CKAP4, CLDN1, CLECL1, COL11A1, COL4A3, CSF1R, CST1, CST2, CST3, CTLA4, CXCL8, CXCR4, CYBA, CYBB, DICER1, DKK1, DLL1, DRD2, DRD3, DRD4, DSG2, DYSF, EFNB2, EGFR, EPCAM,
EPOR, ERBB2, ERBB4, ERCC1, F7, F8, FAS, FASLG, FCGR1A, FCGR2A, FCGR2B, FCGR3A, FCGRT, FGFR1, FLNA, FOXP3, GDNF, GEMIN2, GHRL, GIPR, GLRX3, GNRHR, GP1BA, GP6, GPC3,
GREB1, HLA-A, HLA-B, HLA-G, HSPA5, HSPD1, ICAM1, IGF1, IGF1R, IGK, IL12B, IL17A, IL1B, IL6, INHA, INHBB, IRF3, ITGA1, ITGA2, ITGA4, ITGA5, ITGAL, ITGAM, ITGAV, ITGB1,
ITGB2, ITGB7, JAG1, JAK2, KDR, KIR2DL3, KIR3DL2, KIT, KLK3, KLRK1, KRAS, KRT8, LAMP1, LAMP2, LCN2, LGALS3, LILRB1, LILRB3, LTF, LY96, MAGEC1, MAGEC2, MAPK1, MAPK14, MAPK3,
MAPT, MET, MICA, MIR155, MIR203A, MKI67, MLANA, MOK, MR1P1, MS4A1, MUC1, MUC5AC, MYC, MYH9, NCR3, NEWENTRY, NFKB1, NOD2, NOTCH1, NUP88, OLFM4, PDCD1, PDPN, PIK3CA, PODXL,
PPP2R2B, PRNP, PRTN3, PTAFR, PTGS2, RAC1, RASSF1, RB1CC1, REN, RHD, RPSA, SDC1, SERPINE1, SF3B1, SFTPD, SLC34A2, SNCA, SOCS1, SOX11, SPA17, SPP1, SSTR2, SSTR5, STAT3, STOML2,
TANK, TARDBP, TERF1, TERF2, TFR2, TGFB1, TGFBI, TLR4, TLR6, TLR7, TLR8, TNF, TNFSF11, TOP2A, TP63, TPO, TTN, TTR, TXLNA, TYROBP, UCN2, ULK4, VAV1, VCAM1, VEGFA,
WNT1, WNT2, WNT2B, XBP1, XCL1
